abnormal protein modification during vegetative growth
Schizosaccharomyces pombe, PomBase single-locus phenotype annotations

A cellular process phenotype observed in the vegetative growth phase of the life cycle in which protein modification is abnormal. All modifications may be affected, or only modifications of a certain type, or on specific proteins, or even specific sites within specific proteins.

Identifier: FYPO:0000329
Synonyms: abnormal protein/peptide modification during vegetative growth
Parent terms: is a abnormal protein metabolic process during vegetative growth; is a abnormal protein modification
Child terms with annotated genes: abnormal histone modification during vegetative growth (206); abolished protein modification during vegetative growth (159); decreased protein modification during vegetative growth (2); increased protein modification during vegetative growth (115); increased duration of protein modification during vegetative growth (7); abnormal protein phosphorylation during vegetative growth (270); abnormal protein ubiquitination during vegetative growth (48); abnormal protein glycosylation during vegetative growth (24); abnormal protein acetylation during vegetative growth (11); abnormal protein palmitoylation during vegetative growth (2); abnormal protein sumoylation during vegetative growth (7); abnormal protein autophosphorylation during vegetative growth (10); increased duration of protein phosphorylation during cellular response to salt stress (6); abnormal protein deacetylation during vegetative growth (1); decreased duration of protein phosphorylation during cellular response to hydroxyurea (2); abnormal protein neddylation during vegetative growth (2); abnormal protein biotinylation during vegetative growth (1); abnormal protein methylation during vegetative growth (1)
Further genes annotated only to more specific terms: 504

Genes whose perturbation gives this phenotype (1):
- ryh1 (Rab family GTPase Ryh1): ryh1delta (deletion, gel electrophoresis) PMID:2112088
